# DNA clamp loader activity

Organism: Arabidopsis thaliana
Source: Gene Ontology annotations
Aspect: molecular function
Evidence codes: IBA biological aspect of ancestor; IEA electronic annotation

Facilitating the opening of the ring structure of the PCNA complex, or any of the related sliding clamp complexes, and their closing around the DNA duplex, driven by ATP hydrolysis.

Genes annotated directly (1):
- RFC1 (replication factor C1): enables, IEA

Genes annotated directly: contributes to, IBA (9):
- AT1G14460 (AAA-type ATPase family protein)
- AT4G18820 (AAA-type ATPase family protein)
- AT4G24790 (AAA-type ATPase family protein)
- AT5G45720 (AAA-type ATPase family protein)
- EMB1968 (ATPase family associated with various cellular activities (AAA))
- EMB2775 (ATPase family associated with various cellular activities (AAA))
- RFC2 (replication factor C 2)
- RFC3
- STI (AAA-type ATPase family protein)

Identifier: GO:0003689
Synonyms: DNA clamp loading ATPase activity
Parent terms: is a ATP-dependent activity, acting on DNA
